Organism: Homo sapiens
Source: Harmonizome dataset COMPARTMENTS Text-mining Protein Localization Evidence Scores
Set type: cellular component
Association: protein-cellular component associations from automated text-mining of biomedical literature
Measurement: association by text-mining

Genes (1):
- ALG14 (ALG14 UDP-N-acetylglucosaminyltransferase subunit)

Gene list: udp-n-acetylglucosamine transferase complex
A multienzyme, heterooligomeric complex involved in dolichyl-linked oligosaccharide synthesis. In yeast the complex is composed of Alg7p, which catalyzes the first step (GlcNAc1-PP-Dol from dolichol-phosphate and UDP-GlcNAc), and Alg13p plus Alg14p, the catalytic and anchoring subunits respectively, which together catalyze the second step (GlcNAc2-PP-dolichol from GlcNAc1-PP-Dol and UDP-GlcNAc) of dolichyl-linked oligosaccharide synthesis. (Gene Ontology, GO_0043541)
